cyanosis
Mus musculus (genes given as human orthologs), Harmonizome dataset MPO Gene-Phenotype Associations

A bluish or purplish discoloration of the skin and mucous membranes due to an increase in the amount of deoxygenated hemoglobin in the blood or a structural defect in the hemoglobin molecule. (Human Phenotype Ontology, HP_0000961)

Link: http://www.informatics.jax.org/searches/Phat.cgi?id=MP:0001575
Set type: phenotype
Association: gene-phenotype associations from phenotyping studies of knockout mice
Measurement: association by various assays depending on phenotype

Genes (181):
ILF3 SAFB FGFRL1 ATP2A1 TMEM38B ATXN1L DACH1 KDM6B DVL3 SOX11 ECEL1 TLX3 ROBO3 PROX1 GIT1 ADAM17 PLXND1 SMARCA4 DOCK1 RYR1 ERBB3 ERRFI1 MKS1 STK40 RYK
FST ATOH1 TMTC3 MN1 KLF7 ACKR3 CYLD TGFB3 POLB EPHA3 YBX1 TGFB2 LPL CDKN1C FGF18 PDS5B LRP2 SLC27A4 NDN ANO1 FSTL1 EGFR SOX10 PITX2 GSX2
NPR2 LRP4 PKDCC DLG1 DBX1 GJA1 SCN2A LMF1 ROR2 SYNE1 INPPL1 WNT2 PHOX2B CHAT NOS3 YWHAE FBXW8 EIF4E2 TRPS1 ATF2 ADA PTF1A NPAS3 NR3C1 JUN
LUZP1 YY1 CAPRIN1 ABCA3 ITGB1 IFT25 IGF2R LTBP1 JMJD6 MYC MYOG ZNF148 SLC5A7 VEGFA NFIB KCNJ2 DLX2 CUX1 GAD1 EPAS1 KIFAP3 ERBB2 SOX5 RSPO2 CELSR3
RUNX2 KIF5A GBA1 PAX3 PDPN FGF8 DAAM1 CLIP3 SMPD3 SLC17A6 SCNN1A PRRX1 USP1 LHX5 PBX3 GPR4 FGF9 LOX HIKESHI FKBP8 SLC5A3 RIPPLY3 LDB3 MSX1 ALDH1A2
GREM1 ACVR2B XRCC2 NRG1 MAN1A2 LGR5 PHF14 GBX2 SOX18 HOXA1 SNX5 MUSK EP300 DVL2 ALX1 ZEB1 IFT27 MEX3C INSM1 DHCR7 POU2F2 STAR LPCAT1 GRIN1 AMER1
NBEA PTHLH HDAC2 CHRNG MAPK6 MAFB JAG2 HSPA5 SFTPB PHOX2A HOXA5 CHRD ADRA2B NDST1 KAT6A POU3F1 CDK5 TCF21 OLIG3 TRIP11 NEDD4L IGF1R CYP1A2 FOXG1 FZD3
ROR1 STIM1 PROP1 MAPK8IP3 SLC18A3 SP7
